Organism: Homo sapiens
Source: Harmonizome dataset HMDB Metabolites of Enzymes
Set type: metabolite
Association: protein-metabolite associations by manual literature curation
Measurement: association by literature curation

Genes (34):
APOA1, APOA4, APOA5, APOB, APOC3, APOE, CD36, CEL, CES1, CETP, CPT1A, CPT1B, CPT2, DGAT1, DGAT2, LIPA, LIPC, LIPE, LIPF, LIPG, LPL, MGLL, MOGAT1, MOGAT2, MOGAT3,
MTTP, P4HB, PLB1, PNLIP, PNLIPRP1, PNLIPRP2, PNPLA3, PNPLA4, SLC27A1

Gene list: TG(20:0/20:1(11Z)/20:2n6)
Link: http://www.hmdb.ca/metabolites/HMDB45776
